kinociliary basal body
Bos taurus, Gene Ontology annotations

A ciliary basal body that is part of a kinocilium.

Identifier: GO:1902636
Synonyms: cilial basal body of kinocilium; ciliary basal body of kinocilium; cilium basal body of kinocilium; kinocilial basal body; kinocilium basal body; kinocilium ciliary basal body
Parent terms: is a ciliary basal body; part of kinocilium
Aspect: cellular component
Evidence codes: IBA biological aspect of ancestor; IEA electronic annotation

Genes annotated directly (2):
- IFT20 (intraflagellar transport 20): located in, IEA
- MKKS (MKKS centrosomal shuttling protein): is active in, IBA | located in, IEA
